Organism: Homo sapiens
Source: Harmonizome dataset WikiPathways Pathways 2024
Set type: pathway
Association: protein-pathway associations from curated pathways
Measurement: association by literature curation

Genes (68):
AKT1, AKT2, AKT3, ARAF, BAD, BAK1, BAX, BRAF, CALM1, CALM2, CALM3, CALML3, CALML4, CALML5, CALML6, CCND1, CDH1, CDK4, CDK6, CDKN1A, CDKN2A, CREB1, DDB2, E2F1, E2F2,
E2F3, ELK1, ERBB4, ETS1, FOS, GADD45A, GADD45B, GADD45G, GRB2, GRIN2A, GRM3, HRAS, KDR, KIT, KRAS, LAMTOR3, MAP2K1, MAP2K2, MAPK1, MAPK3, MDM2, MITF, NF1, NRAS, PAK1,
PIK3CA, PIK3CB, PIK3CD, PIK3R1, PIK3R2, PIK3R3, POLK, PREX2, PTEN, RAC1, RAF1, RB1, SHC2, SOS1, SOS2, TP53, VCL, WHR1

Gene list: Melanoma
A malignant neoplasm derived from cells that are capable of forming melanin, which may occur in the skin of any part of the body, in the eye, or, rarely, in the mucous membranes of the genitalia, anus, oral cavity, or other sites. It occurs mostly in adults and may originate de novo or from a pigmented nevus or malignant lentigo. Melanomas frequently metastasize widely, and the regional lymph nodes, liver, lungs, and brain are likely to be involved. The incidence of malignant skin melanomas is rising rapidly in all parts of the world. (Stedman, 25th ed; from Rook et al., Textbook of Dermatology, 4th ed, p2445). A malignant, usually aggressive tumor composed of atypical, neoplastic melanocytes. Most often, melanomas arise in the skin (cutaneous melanomas) and include the following histologic subtypes: superficial spreading melanoma, nodular melanoma, acral lentiginous melanoma, and lentigo maligna melanoma. Cutaneous melanomas may arise from acquired or congenital melanocytic or dysplastic nevi. Melanomas may also arise in other anatomic sites including the gastrointestinal system, eye, urinary tract, and reproductive system. Melanomas frequently metastasize to lymph nodes, liver, lungs, and brain. (Experimental Factor Ontology, EFO_0000756)
Link: https://www.wikipathways.org/pathways/WP4685.html
